Somatic Meningioma
Homo sapiens, Rat Genome Database disease ontology annotations

Identifier: DOID:9007209
Synonyms: Meningioma, NF2-related, somatic
Parent terms: is a familial meningioma
Evidence codes: IAGP association of genotype and phenotype

Genes annotated directly (2):
- PTEN (phosphatase and tensin homolog): IAGP from ClinVar PMID:12085208
- NF2 (NF2, moesin-ezrin-radixin like (MERLIN) tumor suppressor): IAGP from ClinVar
